Relations of Homo sapiens SMIM13 in curated interaction databases, through Pathway Commons

SMIM13 interacts with TNIP2 (BioGRID) [PMID 27609421]; TRIM25 (BioGRID) [PMID 29117863].